Relations of Homo sapiens ZNF670 in curated interaction databases, through Pathway Commons

ZNF670 interacts with BICD2 (IntAct/BioGRID) [PMID 32296183]; CARD10 (IntAct/BioGRID) [PMID 32296183]; CBX3 (IntAct) [PMID 21888893]; CCDC13 (IntAct/BioGRID) [PMID 32296183]; CCDC136 (BioGRID) [PMID 32296183]; CCNDBP1 (IntAct/BioGRID) [PMID 25416956, 32296183]; CSNK2A1 (IntAct/BioGRID) [PMID 32296183]; CSNK2A2 (IntAct/BioGRID) [PMID 21988832, 32296183]; DCAF15 (BioGRID) [PMID 31452512]; EFEMP2 (IntAct/BioGRID) [PMID 32296183]; GRN (IntAct) [PMID 32814053]; HSPB1 (IntAct) [PMID 32814053]; KIF1B (IntAct) [PMID 32814053]; KIFBP (IntAct/BioGRID/HPRD) [PMID 16189514]; KRTAP10-3 (BioGRID) [PMID 25416956]; KRTAP10-5 (IntAct/BioGRID) [PMID 25416956]; KRTAP10-7 (IntAct/BioGRID) [PMID 25416956]; MAPK8IP2 (IntAct/BioGRID) [PMID 25814554]; MDFI (IntAct/BioGRID) [PMID 19060904, 32296183]; MTUS2 (IntAct/BioGRID) [PMID 25416956]; NDEL1 (IntAct) [PMID 31413325]; NEK4 (IntAct/BioGRID) [PMID 25798074]; OPTN (IntAct/BioGRID) [PMID 25416956, 32296183]; RNF11 (IntAct) [PMID 32814053]; SPRED1 (IntAct) [PMID 32814053].
ZNF670 interacts with SUV39H1 (IntAct/BioGRID) [PMID 23455924]; TCEANC (IntAct/BioGRID) [PMID 32296183]; TRIM28 (BioGRID) [PMID 33961781, 35271311]; TRIM41 (IntAct/BioGRID) [PMID 25416956, 32296183]; TSGA10 (IntAct/BioGRID) [PMID 25416956]; WFS1 (IntAct) [PMID 32814053].